Organism: Mus musculus
Source: miEAA, miRBase Seed family mature

microRNAs (1):
mmu-miR-450a-5p

microRNA set: UUUGCGA
